# ribonuclease activity (GO:0004540)

Organism: Caenorhabditis elegans
Source: WormEnrichr library GO Molecular Function GeneRIF
Set type: genes linked to the term through PubMed papers that mention both

Genes (34):
- mir-35 (ncRNA)
- sid-1 (Systemic RNA interference defective protein 1)
- fbf-1 (Fem-3 mRNA-binding factor 1)
- drh-1 (Helicase ATP-binding domain-containing protein;RNA helicase)
- rack-1 (Small ribosomal subunit protein RACK1)
- hen-1 (HEsitatioN behavior)
- rde-8 (RNase NYN domain-containing protein)
- pup-2 (PAP-associated domain-containing protein)
- xrn-2 (5'-3' exoribonuclease 2 homolog)
- paxt-1 (Partner of xrn-2 protein 1)
- lin-28 (Protein lin-28)
- dcr-1 (Death-promoting deoxyribonuclease)
- pash-1 (DRBM domain-containing protein)
- tsn-1 (Staphylococcal nuclease domain-containing protein 1)
- rde-2 (CABIT domain-containing protein;SH2 domain-containing protein)
- let-7 (ncRNA)
- gld-2 (Poly(A) RNA polymerase gld-2;polynucleotide adenylyltransferase)
- prg-1 (Piwi-like protein 1)
- bpnt-1 (3'(2'),5'-bisphosphate nucleotidase 1)
- eri-1 (3'-5' exonuclease eri-1)
- dcap-2 (m7GpppN-mRNA hydrolase dcap-2)
- gld-1 (Female germline-specific tumor suppressor gld-1)
- mut-7 (Exonuclease mut-7)
- nhl-2 (B box-type domain-containing protein)
- rde-1 (Piwi domain-containing protein)
- dcap-1 (mRNA-decapping enzyme 1)
- dcs-1 (5'-(N(7)-methyl 5'-triphosphoguanosine)-;m7GpppX diphosphatase)
- lit-1 (Serine/threonine kinase NLK)
- alg-1 (Protein argonaute-1)
- ccf-1 (CCR4-NOT transcription complex subunit 7)
- ain-1 (ALG-1 INteracting protein)
- alg-2 (Protein argonaute-1)
- ain-2 (ALG-1)
- crn-5 (Exosome complex component RRP46 homolog)
